autosomal dominant congenital deafness with onychodystrophy
Danio rerio, Alliance of Genome Resources disease annotations

A syndrome that is characterized by autosomal dominant inheritance of congenital deafness and onychodystrophy and that has material basis in heterozygous mutation in the ATP6V1B2 gene on chromosome 8p21.

Identifier: DOID:0080720
Synonyms: AUTOSOMAL DOMINANT DEAFNESS - ONYCHODYSTROPHY SYNDROME; congenital deafness, and onychodystrophy, autosomal dominant; DDOD; DDOD syndrome
Parent terms: is a autosomal dominant disease; is a physical disorder; is a syndrome; is a Malformed Nails; is a Deafness; is a Tooth Abnormalities
Evidence codes: IEA electronic annotation

Associated genes (2):
- atp6v1b2a (ATPase H+ transporting V1 subunit B2a): implicated via orthology, IEA based on ATP6V1B2 (Hsa), Atp6v1b2 (Mmu)
- atp6v1b2b (ATPase H+ transporting V1 subunit B2b): implicated via orthology, IEA based on ATP6V1B2 (Hsa), Atp6v1b2 (Mmu)
